Compounds and their targets, Probes & Drugs
Organism: Homo sapiens

PD145867: BCL2 (biochemical pActivity 6.72)
SZ4TA2: BCL2 (biochemical pActivity 6.72); BCL2L1 (biochemical pActivity 7.1)
PD147288: BCL2 (biochemical pActivity 6.76)
PD145228: BCL2 (biochemical pActivity 6.77); MCL1 (biochemical pActivity 7.43); BAD (biochemical pActivity 5.96)
PD146380: BCL2 (biochemical pActivity 6.82); BAD (biochemical pActivity 5.17)
PD146027: BCL2 (biochemical pActivity 6.85); BAD (biochemical pActivity 4.9)
A-1210477: BCL2 (biochemical pActivity 6.88); MCL1 (inhibitor; biochemical pActivity 9.34; cellular pActivity 8.06)
PD145608: BCL2 (biochemical pActivity 6.98); BAD (biochemical pActivity 5.62)
PD147857: BCL2 (biochemical pActivity 7.08); BCL2L1 (biochemical pActivity 7.54)
PD145229: BCL2 (biochemical pActivity 7.14); BAD (biochemical pActivity 5.62)
PD146859: BCL2 (biochemical pActivity 7.21); BCL2L1 (cellular pActivity 4.84)
PD145763: BCL2 (biochemical pActivity 7.22); BCL2L1 (biochemical pActivity 10.12)
PD134508: BCL2 (biochemical pActivity 7.23)
PD145589: BCL2 (biochemical pActivity 7.25; cellular pActivity 6.16); BCL2L1 (biochemical pActivity 7.33; cellular pActivity 6.24)
PD146522: BCL2 (biochemical pActivity 7.38)
PD146997: BCL2 (biochemical pActivity 7.44); BAD (biochemical pActivity 5.25)
PD147160: BCL2 (biochemical pActivity 7.45); BCL2L1 (biochemical pActivity 8.36)
PD129813: BCL2 (biochemical pActivity 7.46)
PD147665: BCL2 (biochemical pActivity 7.52); BAD (biochemical pActivity 5.79)
BCL-201: BCL2 (biochemical pActivity 7.57)
PD147870: BCL2 (biochemical pActivity 7.64); BCL2L1 (biochemical pActivity 7.7)
PD145691: BCL2 (biochemical pActivity 7.68); BCL2L1 (biochemical pActivity 7.47)
PD146839: BCL2 (biochemical pActivity 7.68); BCL2L1 (biochemical pActivity 7.7)
PD145862: BCL2 (biochemical pActivity 7.8; cellular pActivity 6.0); BCL2L1 (biochemical pActivity 7.35; cellular pActivity 6.12)
PD166913: BCL2 (biochemical pActivity 7.96)
PD129816: BCL2 (biochemical pActivity 8.0); BCL2L1 (biochemical pActivity 7.13)
PD147877: BCL2 (biochemical pActivity 8.03; cellular pActivity 5.44); BCL2L1 (biochemical pActivity 7.37; cellular pActivity 5.58)
PD134516: BCL2 (biochemical pActivity 8.3); BCL2L1 (biochemical pActivity 6.55)
LACUTOCLAX: BCL2 (biochemical pActivity 8.31)
PD145750: BCL2 (biochemical pActivity 8.35; cellular pActivity 6.03); BCL2L1 (biochemical pActivity 7.68; cellular pActivity 6.39)
BDA-366: BCL2 (biochemical pActivity 8.48)
PD134514: BCL2 (biochemical pActivity 8.74)
BM-962: BCL2 (biochemical pActivity 8.75)
PZ703a: BCL2 (biochemical pActivity 8.83); BCL2L1 (biochemical pActivity 8.56; cellular pActivity 7.12)
PZ703b: BCL2 (biochemical pActivity 8.91); BCL2L1 (biochemical pActivity 8.59; cellular pActivity 7.94)
PD134518: BCL2 (biochemical pActivity 8.92)
S65487: BCL2 (biochemical pActivity 9.02)
BM-1197: BCL2 (biochemical pActivity 9.15)
SONROTOCLAX: BCL2 (biochemical pActivity 9.62); BCL2L1 (biochemical pActivity 7.65)
PD142398: BCL2 (cellular pActivity 4.87); MCL1 (cellular pActivity 4.82)
